regulation of ARF protein signal transduction
Arabidopsis thaliana, Gene Ontology annotations

Any process that modulates the frequency, rate or extent of ARF protein signal transduction.

Identifier: GO:0032012
Parent terms: is a regulation of small GTPase mediated signal transduction
Regulates: regulates ARF protein signal transduction
Aspect: biological process
Evidence codes: IEA electronic annotation

Genes annotated directly: involved in, IEA (8):
- EDA10 (SEC7-like guanine nucleotide exchange family protein)
- GNL1 (GNOM-like 1)
- AT4G35380 (SEC7-like guanine nucleotide exchange family protein)
- GNL2 (GNOM-like 2)
- GN (sec7 domain-containing protein)
- ATMIN7 (HOPM interactor 7)
- AT3G60860 (SEC7-like guanine nucleotide exchange family protein)
- AT4G38200 (SEC7-like guanine nucleotide exchange family protein)
